Structure: larval LT1/LT2 motor neuron
Species: Drosophila melanogaster
Database: Alliance of Genome Resources curated wild-type expression
Description: Larval motor neuron that develops from NB2-2 and innervates the lateral transverse muscles 1 and 2 via type Ib boutons (Landgraf et al., 1997; Schmid et al, 1999; Hoang and Chiba, 2001; Kim et al., 2009). It has ipsilateral dendrites that extend anteriorly in the dorsolateral neuropil (Landgraf et al., 1997; Landgraf et al., 2003; Kim et al., 2009). Its axon fasciculates with the ipsilateral segmental nerve, innervating muscles of the same segment as its soma (Landgraf et al., 1997; Schmid et al, 1999; Hoang and Chiba, 2001; Kim et al., 2009).
Identifier: FBbt:00110261
Synonyms: MN-LT1; MN21/22-Ib
Parent terms: is a lineage NB2-2 primary motor neuron; is a type Ib motor neuron; is a larval external muscle motor neuron

Genes expressed here (1):
- B-H1 (BarH1): (third instar larval stage, in situ reporter) PMID:27427461
